Organism: Homo sapiens
Source: miEAA, miRWalk GO mature

microRNAs (79):
- hsa-let-7b-5p
- hsa-let-7c-5p
- hsa-let-7f-5p
- hsa-let-7i
- hsa-let-7i-5p
- hsa-miR-1-3p
- hsa-miR-100-5p
- hsa-miR-101-3p
- hsa-miR-103a-3p
- hsa-miR-106a-5p
- hsa-miR-1226-3p
- hsa-miR-124-3p
- hsa-miR-1256
- hsa-miR-125a-5p
- hsa-miR-125b-5p
- hsa-miR-126-3p
- hsa-miR-126-5p
- hsa-miR-1296-5p
- hsa-miR-130b-3p
- hsa-miR-133a-3p
- hsa-miR-138-5p
- hsa-miR-142-3p
- hsa-miR-143-3p
- hsa-miR-145-5p
- hsa-miR-146a-5p
- hsa-miR-155-5p
- hsa-miR-15a-5p
- hsa-miR-15b-5p
- hsa-miR-16-5p
- hsa-miR-17-3p
- hsa-miR-17-5p
- hsa-miR-181a-5p
- hsa-miR-186-5p
- hsa-miR-192-5p
- hsa-miR-199b-5p
- hsa-miR-19a-3p
- hsa-miR-19b-3p
- hsa-miR-204-5p
- hsa-miR-20a-5p
- hsa-miR-21-5p
- hsa-miR-218-5p
- hsa-miR-22-3p
- hsa-miR-221-3p
- hsa-miR-222-3p
- hsa-miR-223-3p
- hsa-miR-23a-3p
- hsa-miR-23b-3p
- hsa-miR-24-3p
- hsa-miR-25-3p
- hsa-miR-26a-5p
- hsa-miR-26b-5p
- hsa-miR-27a-3p
- hsa-miR-29a-3p
- hsa-miR-29b-3p
- hsa-miR-301a-3p
- hsa-miR-30a-5p
- hsa-miR-30c-5p
- hsa-miR-31-5p
- hsa-miR-320a-3p
- hsa-miR-324-5p
- hsa-miR-335-5p
- hsa-miR-33a-5p
- hsa-miR-33b-5p
- hsa-miR-34a-5p
- hsa-miR-373-3p
- hsa-miR-374a-5p
- hsa-miR-375-3p
- hsa-miR-378a-5p
- hsa-miR-409-3p
- hsa-miR-513a-3p
- hsa-miR-613
- hsa-miR-615-3p
- hsa-miR-7-5p
- hsa-miR-758-3p
- hsa-miR-92a-3p
- hsa-miR-93-3p
- hsa-miR-93-5p
- hsa-miR-98-5p
- hsa-miR-99a-5p

microRNA set: GO0071222 cellular response to lipopolysaccharide
